Organism: Mus musculus (genes given as human orthologs)
Source: Harmonizome dataset Allen Brain Atlas Adult Mouse Brain Tissue Gene Expression Profiles
Set type: tissue
Association: gene-tissue associations by differential expression of gene across tissues
Measurement: gene expression by in situ hybridization

High expression (241):
ACAD11 TEKT5 NUP54 SYT3 TTI2 ASB14 G6PC2 CFAP53 MDGA2 TYW2 MRGPRF KLHDC7A DIS3 CEP290 EVPL SIGLEC1 PAX8 ADAM23 BEST2 RNF208 THEM6 SKP1 AOC2 HDX SAXO6
PIGO ASCL2 HSCB TAF6L NSD1 KRT13 PRCP BPIFC SIGMAR1 ACO2 CREB3L2 SLAIN1 TMEM25 SEC14L4 CST9L CCDC68 QTRT2 ZKSCAN2 GMPR GLIS2 RNF157 KCNQ4 TMEM160 PSTK MTPAP
DDX51 LMNTD2 MYO1A VSNL1 PGLS LRP3 POC5 TERB2 GP6 FLYWCH1 MRPS12 LOC101928761 MRPL45 EP400 EPC2 KLF8 FERMT3 BCKDHB GPR18 GALK2 TIMM17A CENPU ZCWPW2 MRPL47 SYNCRIP
LSG1 COL14A1 NDUFV1 GEN1 BRICD5 KCTD15 NAP1L2 ALKBH6 NOD1 SLC9A7 MRPL20 MFSD8 DCP2 SLCO2B1 TMEM102 TNK2 COMTD1 HSPB2 PEX14 STPG3 EPRS1 LYSMD1 GLRX PFN2 PCSK7
APOBR HIKESHI JMY PUS7L ASPNAT SLC7A7 ASIC5 FBLN7 POLRMT LRRC25 JAKMIP2 PLCD4 HAPLN1 LYSMD2 RNF223 GNE NARS1 MRTO4 UBE2V1 CHAT THNSL1 RPL4 TPRA1 PI4K2A C5orf47
DDX52 ZMYM1 ABCB9 FCHSD2 GPR107 ECI2 KPNA1 HMGXB4 N4BP2 HAPLN4 TMEM86B NHERF2 CDK2AP1 POLD3 UTP6 DIPK1A OR1N2 PPL GIMAP1-GIMAP5 ZZZ3 CCDC85B PHLDA2 PNKD OTOP2 C6orf47
SOWAHD EMILIN1 CMPK2 ITPR3 STAR SLC37A4 RFK DUSP28 MARF1 NIT1 RUVBL2 TLR7 CAPRIN1 ULK1 RPP14 CD151 DBX2 TRIM2 SLC9D1 KBTBD11 ANKH VPS53 TCAIM TTC33 PPA1
DRC3 UBE2R2 SMS PACRG TBCB PRELID3A GBX2 SURF2 CSNK1G2 PHOX2B SCGB3A1 LSM4 POLM ZNF511 PAQR9 FEZ1 GJA3 USP33 ZBTB25 NFS1 TRADD RARRES1 BCL7B EPHB2 NR2C2AP
CASP9 EIF1AD NFASC CLUH POLH BLVRA OSBPL6 DHX38 GBGT1 ACTB KLHL40 TREX2 MMP21 CHMP3 FTSJ1 TMEM147 RNASEH2A NKRF SCRT1 SFTPC DTX2 DNAJC21 RNASE11 SCN1A HJURP
RRP36 RTP1 SMAD6 OTOA APLP1 KHK INTS6L WDR7 SCAMP1 RABGEF1 SPRTN PARP16 EAF1 ZGRF1 ADAM33 NECTIN4

Low expression (265):
TPD52 PRRC1 CIMIP6 ANKRD44 MYOM3 CYP7B1 SELENOV SH3YL1 CFAP95 C8orf76 PCDHGA7 TMEM179B SMC1B LZIC COMMD2 SMAD2 GDA SLCO1A2 DAPP1 CCNYL1 FFAR3 SLC66A2 AQR OPN3 TNFSF8
ANG CES4A ADAMTS8 EPOR CPA3 KLRB1 LRRC3B GPRC6A WFDC1 SLC1A3 FANCL CASP2 PCCA MPZL3 AKT2 FBXW4 ALAS2 CYYR1 CATSPERG CRYM KIF4A LRRC36 GABRD HYAL4 PRR14
MSR1 TMEM200A KCNG3 PPRC1 RGL3 LYG2 PTK2 GPR161 FANCB SLC2A13 C1QTNF2 POPDC1 NOS3 MFSD11 NAGS FOS BICDL2 MRGPRX4 SERPINA7 RGMA IGFBP1 LURAP1 KRTAP15-1 GRM1 LRP4
HEPHL1 TMEM95 SLC8B1 CCN1 FERRY3 NRAP HOXA6 NFYA MCFD2 CFAP141 WT1 TMEM119 GBP6 WNT2 LYRM9 MYO1B BPIFB2 MYOCD PHF13 EMX2 CRIP1 C7 C6orf141 GPR132 DAPK1
IRX1 ESYT2 CD3D H2BW2 BEX4 GLDC CHD1 TNFSF4 PCK2 SCN7A FAM229B FAM107A RIPOR2 TMEM168 PSMB10 HES1 IYD CNTNAP3 RHBDL1 OR11H6 MDM4 LAMP3 HPDL WDPCP SLC11A1
RNASE2 DRD1 TOLLIP ANKRD1 TRPC3 CPLANE2 C10orf53 CDH11 LOC100505767 NPFF SUCLG2 ENOPH1 SLC26A2 PLEKHM3 VWA3A TNFAIP2 ZKSCAN5 FCER1G RBPMS NT5E ADAM10 RAI14 PIP5K1A KITLG SNAI1
SHISA2 CBY1 PCDHGA6 OPN1LW SYT8 CGA ZNF384 OSGEP FXYD1 SNAI3 SLC44A5 BTBD7 PIERCE2 COL8A2 NPAS2 NEURL2 ARRDC5 SLIT3 LOC102723903 EFNA2 ITGA1 ILK PDE5A FOXF2 PLB1
CUZD1 ZNF286A CLEC4G ZFPM2 BCL9 RREB1 TBX6 CDC42EP4 PNISR PLPP2 DPY19L2 KCTD21 PDZD11 KRT40 STK32B MMP14 NRARP ANAPC16 PHYH CCL25 XYLT2 PGAP1 CXCR4 MAJIN CYC1
SNX33 RPP25L SNTG2 FGF3 CCBE1 SUCO CCDC178 SURF4 TMEM38A MAMDC2 SAP30BP FAM181B RGS8 B3GALT4 CIMIP4 TRPS1 NLRP6 RBM39 RUNX2 ACOX1 VAX1 CASP7 FGF7 AGR3 NT5C2
SYT6 CCDC27 SH3D19 VPS33A NUBP2 MIXL1 C1QC LRRC19 SNX15 TBC1D32 UBE2T KDM3A OR4B1 SPAG8 LYSMD3 RNF2 TAS2R16 THEMIS PHF2 UGT2A2 ZNF14 WLS LIMS2 ADAMTS12 OPLAH
SSPN ZNF790 UQCC4 SLC25A38 FBXL16 CSTA HOXD12 FADS2 GPR146 SLC9A2 ADCY6 ACYP1 ACKR2 NCOA3 RTL6

Gene set: r6 part of the trigeminal column
